FPR1
Saccharomyces cerevisiae, YeastEnrichr library PPI Hubs BioGRID 2018

Set type: interaction partners of the named gene

Genes (67):
- ACE2 (DNA-binding transcription factor ACE2)
- ADE3 (trifunctional formate-tetrahydrofolate ligase/methenyltetrahydrofolate cyclohydrolase/methylenetetrahydrofolate dehydrogenase ADE3)
- ALA1 (alanine--tRNA ligase)
- ASC1 (40S ribosomal protein RACK1 ASC1)
- ASR1 (ubiquitin-protein ligase ASR1)
- BCK1 (mitogen-activated protein kinase kinase kinase BCK1)
- BFR1 (Bfr1p)
- BUD27 (prefoldin-like protein)
- CLB2 (B-type cyclin CLB2)
- CPSF6
- CPSF7
- CUE5 (ubiquitin-binding protein CUE5)
- DHH1 (DExD/H-box ATP-dependent RNA helicase DHH1)
- DIG1 (Dig1p)
- ECM1 (Ecm1p)
- FAB1 (1-phosphatidylinositol-3-phosphate 5-kinase)
- FAP1 (Fap1p)
- FUS3 (mitogen-activated serine/threonine-protein kinase FUS3)
- GDI1 (Gdi1p)
- HMO1 (Hmo1p)
- HOM3 (aspartate kinase)
- HSH49 (U2 snRNP complex subunit HSH49)
- HSP104 (chaperone ATPase HSP104)
- HSP82 (Hsp90 family chaperone HSP82)
- HTZ1 (histone H2AZ)
- KOG1 (ubiquitin-binding TORC1 subunit KOG1)
- KRS1 (lysine--tRNA ligase KRS1)
- LST8 (TOR complex subunit LST8)
- MAPK7
- MLP2 (Mlp2p)
- MMS22 (Mms22p)
- MRP2 (mitochondrial 37S ribosomal protein uS14m MRP2)
- NAB2 (mRNA-binding protein NAB2)
- NGR1 (Ngr1p)
- PDL32 (putative ADP-ribose 1''-phosphate phosphatase)
- PFK2 (6-phosphofructokinase subunit beta)
- PUF2 (Puf2p)
- RPC82 (DNA-directed RNA polymerase III subunit C82)
- RPN10 (proteasome regulatory particle base subunit RPN10)
- RPN11 (proteasome regulatory particle lid subunit RPN11)
- RPT5 (proteasome regulatory particle base subunit RPT5)
- SAC6 (fimbrin)
- SAM50 (SAM complex subunit SAM50)
- SBP1 (Sbp1p)
- SEC24C
- SEN15 (Sen15p)
- SF3B4
- SLF1 (Slf1p)
- SMU2 (Smu2p)
- SOD1 (superoxide dismutase SOD1)
- SPT10 (Spt10p)
- SRO9 (Sro9p)
- SSB2 (Hsp70 family ATPase SSB2)
- SSBP2
- SSL1 (TFIIH/NER complex subunit SSL1)
- SSZ1 (ribosome-associated complex protein SSZ1)
- TFB1 (TFIIH/NER complex subunit TFB1)
- THS1 (threonine--tRNA ligase THS1)
- TOM1 (E3 ubiquitin-protein ligase TOM1)
- TOR1 (phosphatidylinositol kinase-related protein kinase TOR1)
- TOR2 (phosphatidylinositol kinase-related protein kinase TOR2)
- TRP5 (tryptophan synthase TRP5)
- URA1 (dihydroorotate dehydrogenase)
- WBP11
- YDR341C (arginine--tRNA ligase)
- YMR315W (uncharacterized protein)
- ZBTB32
